# KQ759550.1

Organism: Gallus gallus
Source: miEAA, miRBase Chromosomes precursor

microRNAs (1):
gga-mir-12285
